# Morphine Abuse

Organism: Homo sapiens
Source: Harmonizome dataset DisGeNET Gene-Disease Associations
Set type: disease
Association: gene-disease associations curated from genetic association studies
Measurement: genetic association by data aggregation from genome-wide association and other genetic association studies

Genes (8):
MMP9 CREB1 OPRM1 OPRL1 GRIA1 GRIN2A NT5E NOS1

Link: https://www.disgenet.org/browser/0/1/0/C0600272
